Organism: Drosophila melanogaster
Source: Gene Ontology annotations
Aspect: biological process
Evidence codes: IBA biological aspect of ancestor; IEA electronic annotation

Genes annotated directly (2):
- SLC22A (SLC22A family member): involved in, IEA
- ChT: involved in, IBA

GO term: choline transport
The directed movement of choline into, out of or within a cell, or between cells, by means of some agent such as a transporter or pore. Choline (2-hydroxyethyltrimethylammonium) is an amino alcohol that occurs widely in living organisms as a constituent of certain types of phospholipids and in the neurotransmitter acetylcholine.
Identifier: GO:0015871
Parent terms: is a nitrogen compound transport
